Organism: Homo sapiens
Source: Enrichr library Rummagene signatures
Set type: gene sets mined from supplementary tables of open-access papers
Resource: https://rummagene.com/

Labelled up (19):
KDR, BCL2, LAMA4, PDGFD, PIK3R1, CDKN1A, IGF1R, LPAR3, PPP2R2B, IGF1, TNN, ITGB8, THBS2, NR4A1, YWHAE, TNC, ITGA2, ITGB3, PDGFC

Set: PMC7356668-plants-09-00757.nxml--Up Down
Study: PMC7356668
